Organism: Schizosaccharomyces pombe
Source: Gene Ontology annotations
Aspect: molecular function
Evidence codes: IEA electronic annotation

Genes annotated directly (1):
- til1 (tRNA(Ile)-lysidine synthetase family protein): enables, IEA

Further genes annotated to more specific terms (33):
- dph6 (endoribonuclease)
- sib1 (ferrichrome synthetase Sib1)
- met7 (folylpolyglutamate synthase Met7)
- cut6 (acetyl-CoA/biotin carboxylase)
- aim22 (lipoate-protein ligase A)
- gsa1 (glutathione synthetase large and small subunit Gsa1)
- gua2 (GMP synthase Gua2)
- ade7 (phosphoribosylaminoimidazolesuccinocarboxamide synthase)
- gln1 (glutamate-ammonia ligase Gln1)
- fau1 (5-formyltetrahydrofolate cyclo-ligase)
- npt1 (nicotinate phosphoribosyltransferase)
- ade1 (phosphoribosylamine-glycine ligase/phosphoribosylformylglycinamidine cyclo-ligase)
- gta1 (glutamyl-tRNA amidotransferase alpha subunit)
- ade3 (phosphoribosylformylglycinamidine synthase Ade3)
- ura1 (bifunctional carbamoyl-phosphate synthase/aspartate carbamoyltransferase Ura1)
- ppc1 (phosphopantothenate-cysteine ligase)
- aim41 (mitochondrial aspartyl/glutamyl-tRNA amidotransferase subunit B-related Aim41)
- bpl1 (biotin-protein ligase)
- fol3 (folylpolyglutamate synthase)
- ade2 (adenylosuccinate synthetase Ade2)
- arg5 (arginine specific carbamoyl-phosphate synthase subunit Arg5)
- qns1 (glutamine-dependent NAD(+) synthetase)
- thf1 (C1-5,6,7,8-tetrahydrofolate (THF) synthase, trifunctional enzyme Thf1)
- gcs1 (glutamate-cysteine ligase Gcs1)
- asn1 (asparagine synthetase)
- pan6 (pantoate--beta-alanine ligase Pan6)
- arg4 (arginine specific carbamoyl-phosphate synthase Arg4)
- gta3 (protein Gta3)
- pby1 (tubulin-tyrosine ligase)
- arg12 (argininosuccinate synthase)
- cts1 (CTP synthase Cts1)
- ade9 (trifunctional formate-tetrahydrofolate ligase/methenyltetrahydrofolate cyclohydrolase/methylenetetrahydrofolate dehydrogenase)
- gta2 (glutamyl-tRNA amidotransferase beta subunit Gta2)

GO term: ligase activity, forming carbon-nitrogen bonds
Catalysis of the joining of two molecules, or two groups within a single molecule, via a carbon-nitrogen bond, with the concomitant hydrolysis of the diphosphate bond in ATP or a similar triphosphate.
Identifier: GO:0016879
Parent terms: is a ligase activity
Child terms with annotated genes: CTP synthase activity (1); GMP synthase activity (1); adenylosuccinate synthase activity (1); argininosuccinate synthase activity (1); biotin carboxylase activity (1); biotin--[biotin carboxyl-carrier protein] ligase activity (1); carbamoyl-phosphate synthase (ammonia) activity (2); formate-tetrahydrofolate ligase activity (2); nicotinate phosphoribosyltransferase activity (1); phosphoribosylamine-glycine ligase activity (1); acid-ammonia (or amide) ligase activity (3); acid-amino acid ligase activity (9); cyclo-ligase activity (2); carbon-nitrogen ligase activity, with glutamine as amido-N-donor (11); tRNA(Ile)-lysidine synthase activity (1)
